Organism: Homo sapiens
Source: Enrichr library PFOCR Pathways 2023
Set type: genes read from a pathway figure of a published paper
Resource: https://pfocr.wikipathways.org/

Genes (12):
APC, BAD, BAX, DIABLO, HTRA2, RNF7, TRIM2, TRIM22, TRIM32, TRIM39, UBR5, XIAP

Set: PMC5811474 F3
Study: PMC5811474
